positive regulation of sodium ion transport (GO:0010765)
Homo sapiens, miEAA, GO Annotations indirect mature

microRNAs (295):
hsa-miR-142-3p hsa-miR-106b-5p hsa-miR-520g-3p hsa-miR-1827 hsa-miR-6742-3p hsa-miR-6744-3p hsa-miR-548ah-5p hsa-miR-1225-3p hsa-miR-424-5p hsa-miR-548av-5p hsa-miR-6501-5p hsa-miR-520e-3p hsa-miR-4668-5p hsa-miR-17-5p hsa-miR-4270 hsa-miR-367-5p hsa-miR-6807-5p hsa-miR-3613-3p hsa-miR-744-3p hsa-miR-891b hsa-miR-2467-3p hsa-miR-660-3p hsa-miR-6797-3p hsa-miR-19b-3p hsa-miR-455-3p
hsa-miR-125a-5p hsa-miR-296-3p hsa-miR-6731-5p hsa-miR-619-5p hsa-miR-1538 hsa-miR-4283 hsa-miR-335-3p hsa-miR-3941 hsa-miR-1233-3p hsa-miR-130b-3p hsa-miR-4447 hsa-miR-761 hsa-miR-4745-3p hsa-miR-186-5p hsa-miR-3152-3p hsa-miR-6785-3p hsa-miR-582-3p hsa-miR-8485 hsa-miR-4436b-3p hsa-miR-92a-3p hsa-miR-657 hsa-miR-299-5p hsa-miR-324-5p hsa-miR-377-3p hsa-miR-665
hsa-miR-6846-3p hsa-miR-302a-3p hsa-miR-6857-5p hsa-miR-6126 hsa-miR-1267 hsa-miR-6763-5p hsa-miR-4441 hsa-miR-10b-5p hsa-miR-5698 hsa-miR-939-3p hsa-miR-6780b-5p hsa-miR-6852-5p hsa-miR-15b-5p hsa-miR-6801-3p hsa-miR-1306-5p hsa-miR-1224-3p hsa-miR-3192-3p hsa-miR-5572 hsa-miR-4260 hsa-miR-6076 hsa-miR-4762-3p hsa-miR-1304-3p hsa-miR-5589-5p hsa-miR-4747-3p hsa-miR-302c-3p
hsa-miR-3622b-5p hsa-miR-6879-5p hsa-miR-15a-5p hsa-miR-520h hsa-miR-6846-5p hsa-miR-6878-3p hsa-miR-6086 hsa-miR-29a-5p hsa-miR-181a-5p hsa-miR-375-3p hsa-miR-4284 hsa-miR-301b-3p hsa-miR-519b-3p hsa-miR-4530 hsa-miR-130a-3p hsa-miR-5196-5p hsa-miR-4524b-5p hsa-miR-520c-3p hsa-miR-4299 hsa-miR-1228-3p hsa-miR-6813-3p hsa-miR-7855-5p hsa-miR-4757-5p hsa-miR-6869-5p hsa-miR-6506-5p
hsa-miR-3190-5p hsa-miR-372-3p hsa-miR-4747-5p hsa-miR-4264 hsa-miR-4472 hsa-miR-548x-5p hsa-miR-6890-3p hsa-miR-548aw hsa-miR-4257 hsa-miR-8059 hsa-miR-3620-3p hsa-miR-519a-3p hsa-miR-526b-5p hsa-miR-4725-3p hsa-miR-4435 hsa-miR-6741-3p hsa-miR-454-3p hsa-miR-26a-5p hsa-miR-548g-5p hsa-miR-1305 hsa-miR-210-3p hsa-miR-4524b-3p hsa-miR-4488 hsa-miR-6768-5p hsa-miR-5685
hsa-miR-512-3p hsa-let-7b-5p hsa-miR-222-3p hsa-miR-615-3p hsa-miR-598-5p hsa-miR-377-5p hsa-miR-302d-3p hsa-miR-607 hsa-miR-4295 hsa-miR-6810-5p hsa-miR-1229-3p hsa-miR-6847-3p hsa-miR-498-5p hsa-miR-4632-5p hsa-miR-135b-3p hsa-miR-3616-3p hsa-miR-548k hsa-miR-150-5p hsa-miR-4755-3p hsa-miR-1237-5p hsa-miR-4710 hsa-miR-151a-3p hsa-miR-663a hsa-miR-20a-5p hsa-miR-1307-3p
hsa-miR-10a-5p hsa-miR-4632-3p hsa-miR-876-3p hsa-miR-646 hsa-miR-26b-5p hsa-miR-503-5p hsa-miR-6832-3p hsa-miR-302b-3p hsa-miR-3150a-3p hsa-miR-6754-5p hsa-miR-497-5p hsa-miR-6516-5p hsa-miR-338-5p hsa-miR-106a-5p hsa-miR-508-3p hsa-miR-6750-3p hsa-miR-519c-3p hsa-miR-744-5p hsa-miR-373-3p hsa-miR-4471 hsa-miR-23a-5p hsa-miR-374b-3p hsa-miR-6511a-5p hsa-miR-6513-3p hsa-miR-2276-3p
hsa-miR-3666 hsa-miR-603 hsa-miR-4271 hsa-miR-548aj-5p hsa-miR-1288-3p hsa-miR-6823-5p hsa-miR-411-5p hsa-miR-4524a-5p hsa-miR-450a-2-3p hsa-miR-21-5p hsa-miR-645 hsa-miR-6760-5p hsa-miR-1343-3p hsa-miR-6838-5p hsa-miR-7852-3p hsa-miR-6735-5p hsa-miR-3662 hsa-miR-6715b-3p hsa-miR-16-5p hsa-miR-6783-3p hsa-miR-4703-5p hsa-miR-186-3p hsa-miR-4493 hsa-miR-6848-5p hsa-miR-8054
hsa-miR-3619-5p hsa-miR-4537 hsa-miR-1289 hsa-miR-545-5p hsa-miR-1910-5p hsa-miR-8062 hsa-miR-5089-5p hsa-miR-8088 hsa-miR-6787-5p hsa-miR-329-3p hsa-miR-329-5p hsa-miR-3609 hsa-miR-4664-3p hsa-miR-362-3p hsa-miR-6736-3p hsa-miR-4796-3p hsa-miR-4499 hsa-miR-218-5p hsa-miR-214-3p hsa-miR-4482-5p hsa-miR-335-5p hsa-miR-7843-5p hsa-miR-122-5p hsa-miR-575 hsa-miR-576-3p
hsa-miR-216b-3p hsa-miR-520d-3p hsa-miR-24-3p hsa-miR-4731-5p hsa-miR-2110 hsa-miR-555 hsa-miR-1277-5p hsa-miR-6499-3p hsa-miR-204-5p hsa-miR-3942-5p hsa-miR-496 hsa-miR-3169 hsa-miR-4524a-3p hsa-miR-6749-3p hsa-miR-6858-3p hsa-miR-302e hsa-miR-548as-3p hsa-miR-3130-5p hsa-miR-6786-5p hsa-miR-34a-5p hsa-miR-660-5p hsa-miR-4697-5p hsa-miR-192-5p hsa-miR-548f-5p hsa-miR-4252
hsa-miR-4676-5p hsa-miR-3191-5p hsa-miR-195-5p hsa-miR-3920 hsa-miR-92a-2-5p hsa-miR-520b-3p hsa-miR-4662a-5p hsa-miR-6810-3p hsa-miR-4645-3p hsa-miR-4690-3p hsa-miR-4423-5p hsa-miR-6820-5p hsa-miR-6752-3p hsa-miR-6881-5p hsa-miR-1468-3p hsa-miR-519d-3p hsa-miR-23b-5p hsa-miR-124-3p hsa-miR-3158-5p hsa-miR-6824-3p hsa-miR-3163 hsa-miR-93-5p hsa-miR-584-3p hsa-miR-6764-3p hsa-miR-1908-5p
hsa-miR-1910-3p hsa-miR-1203 hsa-miR-4638-5p hsa-miR-20b-5p hsa-miR-136-3p hsa-miR-19a-3p hsa-miR-4437 hsa-miR-520a-3p hsa-miR-301a-3p hsa-miR-4463 hsa-miR-591 hsa-miR-212-5p hsa-miR-8085 hsa-miR-548n hsa-miR-4772-3p hsa-miR-526b-3p hsa-miR-5587-5p hsa-miR-518c-5p hsa-miR-192-3p hsa-miR-6784-5p
